Conjunctival Hamartoma
Homo sapiens, Harmonizome dataset DisGeNET Gene-Disease Associations

A hamartoma (disordered proliferation of mature tissues) of the conjunctiva. (Human Phenotype Ontology, HP_0100780)

Link: https://www.disgenet.org/browser/0/1/0/C4021849
Set type: disease
Association: gene-disease associations curated from genetic association studies
Measurement: genetic association by data aggregation from genome-wide association and other genetic association studies

Genes (10):
- AKT1 (AKT serine/threonine kinase 1)
- KLLN (killin, p53 regulated DNA replication inhibitor)
- KRT1 (keratin 1)
- KRT10 (keratin 10)
- PIK3CA (phosphatidylinositol-4,5-bisphosphate 3-kinase catalytic subunit alpha)
- PTEN (phosphatase and tensin homolog)
- SDHB (succinate dehydrogenase complex iron sulfur subunit B)
- SDHC (succinate dehydrogenase complex subunit C)
- SDHD (succinate dehydrogenase complex subunit D)
- SEC23B (SEC23 homolog B, COPII component)
